# KICSTOR complex

Organism: Xenopus tropicalis
Source: Gene Ontology annotations
Aspect: cellular component
Evidence codes: IBA biological aspect of ancestor

A protein complex that regulates the TORC1 signaling pathway in response to nutrients. The KICSTOR complex is composed of KPTN, ITFG2, C12orf66 and SZT2.

Genes annotated directly (3):
- itfg2 (integrin alpha FG-GAP repeat containing 2): part of, IBA
- kics2 (chromosome 12 open reading frame 66KICSTOR subunit 2): part of, IBA
- LOC116410562 (KICSTOR complex protein ITFG2-like): part of, IBA

Identifier: GO:0140007
Parent terms: is a protein-containing complex
